# Senior-Loken syndrome 6

Organism: Drosophila melanogaster
Source: Alliance of Genome Resources disease annotations
Evidence codes: IEA electronic annotation

A Senior-Loken syndrome characterized by the association of nephronophthisis resulting in end-stage renal disease in the second decade of life with retinal degeneration that has material basis in homozygous mutation in the NPHP6 gene on chromosome 12q21.

Associated genes (1):
- Cep290 (Centrosomal protein 290kDa): implicated via orthology, IEA based on CEP290 (Hsa)

Identifier: DOID:0061280
Synonyms: SLSN6
Parent terms: is a Senior-Loken syndrome
